Organism: Candida parapsilosis CDC317
Source: Gene Ontology annotations
Aspect: biological process
Evidence codes: IEA electronic annotation

Genes annotated directly (1):
- CPAR2_204540 (DNA-directed RNA polymerase III core subunit): acts upstream of or within, IEA

GO term: termination of RNA polymerase III transcription
A transcription termination process that completes the production of a primary RNA polymerase II transcript. RNA polymerase III has an intrinsic ability to terminate transcription upon incorporation of at least 4 contiguous U residues.
Identifier: GO:0006386
Synonyms: RNA polymerase III transcription termination; transcription termination from Pol III promoter; transcription termination from RNA polymerase III promoter
Parent terms: is a DNA-templated transcription termination; part of transcription by RNA polymerase III
